estrogen response element binding
Drosophila melanogaster, Gene Ontology annotations

Binding to an estrogen response element (ERE), a conserved sequence found in the promoters of genes whose expression is regulated in response to estrogen.

Identifier: GO:0034056
Synonyms: ERE binding
Parent terms: is a RNA polymerase II cis-regulatory region sequence-specific DNA binding
Aspect: molecular function
Evidence codes: IBA biological aspect of ancestor

Genes annotated directly: enables, IBA (5):
- Hr4 (Hormone receptor 4)
- eg (eagle)
- kni (knirps)
- ERR (estrogen-related receptor)
- knrl (knirps-like)
